# cellular response to nitrogen starvation (GO:0006995)

Organism: Danio rerio
Source: FishEnrichr library GO Biological Process 2018
Set type: genes annotated to a Gene Ontology biological process

Genes (12):
- map1lc3c (microtubule-associated protein 1 light chain 3 gamma)
- gabarapb (GABA type A receptor-associated protein b)
- map1lc3b (microtubule-associated protein 1 light chain 3 beta)
- map1lc3cl (microtubule-associated protein 1 light chain 3 gamma, like)
- becn1 (beclin 1, autophagy related)
- atg7 (ATG7 autophagy related 7 homolog (S. cerevisiae))
- nprl2 (NPR2 like, GATOR1 complex subunit)
- map1lc3a (microtubule-associated protein 1 light chain 3 alpha)
- atg5 (ATG5 autophagy related 5 homolog (S. cerevisiae))
- gabarapl2 (GABA type A receptor-associated protein like 2)
- gabarapa (GABA type A receptor-associated protein a)
- zgc:92606 (zgc:92606)
